GO term: mitotic spindle assembly
Species: Candida albicans SC5314
Database: Gene Ontology annotations
Description: Mitotic bipolar spindle assembly begins with spindle microtubule nucleation from the separated spindle pole body, includes spindle elongation during prometaphase, and is complete when all kinetochores are stably attached the spindle, and the spindle assembly checkpoint is satisfied.
Identifier: GO:0090307
Synonyms: spindle assembly involved in mitosis
Parent terms: is a mitotic spindle organization; is a spindle assembly; part of mitotic sister chromatid segregation
Child terms with annotated genes: mitotic spindle midzone assembly (3); mitotic spindle formation (spindle phase one) (2); mitotic spindle formation (spindle phase two) (1); microtubule anchoring at mitotic spindle pole body (1)
Aspect: biological process
Evidence codes: IBA biological aspect of ancestor; IEA electronic annotation; IMP mutant phenotype

Genes annotated directly (4):
- CAALFM_C107360WA (uncharacterized protein): involved in, IBA
- KAR3 (Kar3p): involved in, IBA
- KIP1 (Kip1p): involved in, IBA
- MZT1: acts upstream of or within, IMP PMID:27920216

Genes annotated directly: acts upstream of or within, IEA (5):
STU2, SPC98, VIP1, CMD1, SPC97

Further genes annotated to more specific terms (3):
ASE1, NUF2, TUB4
